# Oligodendrocyte, Hypothalamus

Organism: Mus musculus
Source: CellMarker 2.0
Tissue: Hypothalamus
Condition: normal

Marker genes (1):
- Mag (myelin-associated glycoprotein): experiment (PMID 31535083)

Cell Ontology: CL:0000128
Papers: Genomic and epigenomic mapping of leptin-responsive neuronal populations involved in body weight regulation. Nature metabolism 2019 (PMID 31535083)
